# set-26 (Histone-lysine N-methyltransferase set-26)

Organism: Caenorhabditis elegans
Source: TFLink, small- and large-scale evidence

Targets (185):
kbp-4, unc-85, iff-2, rpl-14, cbp-1, set-16, mrg-1, npp-8, pdhk-2, lin-46, cct-1, eel-1, nhr-47, mtx-1, rsp-2, rps-20, rps-12, rbg-3, fust-1, rpl-7A, hsr-9, cup-14, ify-1, mcrs-1, rpa-2,
rpl-22, clu-1, rps-19, rps-14, ddp-1, par-2, larp-1, eif-3.C, wve-1, rpl-36, syf-2, rab-7, hrpu-2, set-21, cnk-1, fipr-17, drr-2, eef-1A.1, nurf-1, jmjd-4, cls-2, sqd-1, sec-61.B, rpn-11, hsp-60,
cox-6B, prp-19, vps-4, ttc-7, ubc-6, bag-1, fib-1, tent-5, enu-3.1, rps-23, misc-1, mrps-7, tag-340, eef-1G, tomm-20, nra-2, smu-1, rps-15A, emb-1, xbx-4, tasp-1, dnj-19, rpl-23, ints-4, nhl-2,
phm-2, cox-5A, rpn-3, mrpl-28, hpr-17, eef-2, atad-3, mek-5, usp-39, mrpl-49, wdr-46, vamp-8, ifet-1, hmgs-1, ctf-4, rpsa-1, hex-3, swp-1, nrde-2, clsp-1, serp-1.1, unc-23, spcs-2, npp-14, ska-3,
srh-16, dnj-28, ndk-1, pck-2, rps-24, ubq-2, test-1, ant-1.1, col-52, cdc-6, rpl-28, cox-5B, aka-1, set-26, gpap-1, supr-1, sec-61.G, mex-1, mig-5, cpt-2, rps-28, polh-1, lin-9, vig-1, eri-12,
srpa-68, mut-15, apb-1, ears-2, dad-1, cap-2, gtsf-1, mdt-19, rpl-37A, mrpl-45, wip-1, gmps-1, rbc-2, rps-15, rpl-35, tre-1, rpl-6, dnsn-1, acin-1, rpb-11, cyc-2.1, mev-1, hsp-110, rsr-1, rsp-1,
scc-2, rpl-3, sco-1, hrpu-1, atp-1, ekl-4, rab-18, hsp-90, rpl-15, cdc-48.1, dnj-12, dnj-13, dpm-3, rps-3A, rfc-4, rsl-24D1, rpl-12, haf-3, frg-1, sri-5, fbxb-85, wapl-1, rpl-18A, lin-53, ntl-11,
trap-3, cct-8, mog-4, dnj-9, pcn-1, cel-1, abcf-2, htz-1, pde-12, lin-54
